BARX2 (BARX homeobox 2)
Homo sapiens, RegNetwork

Targets (2):
- ESR1 (estrogen receptor 1)
- SRF (serum response factor)
